primary autosomal recessive microcephaly 16
Rattus norvegicus, Rat Genome Database disease ontology annotations

A primary autosomal recessive microcephaly that has material basis in homozygous or compound heterozygous mutation in the ANKLE2 gene on chromosome 12q24.

Identifier: DOID:0070289
Synonyms: ANKLE2-RELATED CONDITION; MCPH16
Parent terms: is a autosomal recessive primary microcephaly
Evidence codes: ISO sequence orthology

Genes annotated directly (1):
- Ankle2 (ankyrin repeat and LEM domain containing 2): ISO from OMIM; ISO from ClinVar PMID:25259927
